# GOBP_ALKALOID_METABOLIC_PROCESS

Organism: Homo sapiens
Source: MSigDB 2026.2.Hs, GO biological process

alkaloid metabolic process

Members (18):
CD38, PARP10, NAMPT, BCHE, SLC25A51, PARP16, NNMT, NMRK1, NUDT12, CYP1A2, NAXD, PARP9, SLC5A8, CYP2D6, NMRK2, CES2, CYP3A4, CYP3A5

Exact source: GO:0009820
